Organism: Homo sapiens
Source: Harmonizome dataset PFOCR Pathway Figure Associations 2024
Set type: pathway
Association: protein-pathway associations extracted from figures in published literature
Measurement: association by literature curation

Genes (7):
- ULK1 (unc-51 like autophagy activating kinase 1)
- ULK2 (unc-51 like autophagy activating kinase 2)
- IFNG (interferon gamma)
- MTOR (mechanistic target of rapamycin kinase)
- VASP (vasodilator stimulated phosphoprotein)
- MVP (major vault protein)
- ATG14 (autophagy related 14)

Gene set: PMC3205612__F1
Interplay between autophagy and intracellular pathogens (Pathway Figure Optical Character Recognition, )
Study: PMC3205612
Link: https://pfocr.wikipathways.org/figures/PMC3205612__F1.html
